BL5480 (BRD3)
Homo sapiens, Harmonizome dataset NURSA Protein Complexes

Set type: protein complex
Association: protein-protein complex associations by identification of protein in complex recovered using IP-MS
Measurement: protein complex by immuno-precipitation followed by mass spectrometry

Genes (94):
- MYH9 (myosin heavy chain 9)
- PTBP2 (polypyrimidine tract binding protein 2)
- HSP90AA1 (heat shock protein 90 alpha family class A member 1)
- CCNT1 (cyclin T1)
- AFF4 (ALF transcription elongation factor 4)
- ELL2 (elongation factor for RNA polymerase II 2)
- TMPO (thymopoietin)
- RBM39 (RNA binding motif protein 39)
- RUVBL1 (RuvB like AAA ATPase 1)
- NOLC1 (nucleolar and coiled-body phosphoprotein 1)
- RBM28 (RNA binding motif protein 28)
- AFF1 (ALF transcription elongation factor 1)
- KIF2C (kinesin family member 2C)
- HNRNPR (heterogeneous nuclear ribonucleoprotein R)
- RBM25 (RNA binding motif protein 25)
- KDM1B (lysine demethylase 1B)
- GTF2I (general transcription factor IIi)
- TCOF1 (treacle ribosome biogenesis factor 1)
- RHOU (ras homolog family member U)
- DDX3Y (DEAD-box helicase 3 Y-linked)
- TUBB6 (tubulin beta 6 class V)
- PLD1 (phospholipase D1)
- C4B (complement C4B (Chido/Rodgers blood group))
- TRIP13 (thyroid hormone receptor interactor 13)
- NSD2 (nuclear receptor binding SET domain protein 2)
- NAT10 (N-acetyltransferase 10)
- ELOA (elongin A)
- EXOSC10 (exosome component 10)
- DDX5 (DEAD-box helicase 5)
- TOP2B (DNA topoisomerase II beta)
- RTF1 (RTF1 homolog, Paf1/RNA polymerase II complex component)
- PRPF40A (pre-mRNA processing factor 40A)
- DDX21 (DExD-box helicase 21)
- MKI67 (marker of proliferation Ki-67)
- HSPD1 (heat shock protein family D (Hsp60) member 1)
- KIFC1 (kinesin family member C1)
- HSPA1B (heat shock protein family A (Hsp70) member 1B)
- CDC5L (cell division cycle 5 like)
- HSPA6 (heat shock protein family A (Hsp70) member 6)
- SET (SET nuclear proto-oncogene)
- ATAD5 (ATPase family AAA domain containing 5)
- LRRC10 (leucine rich repeat containing 10)
- PUF60 (poly(U) binding splicing factor 60)
- NUMA1 (nuclear mitotic apparatus protein 1)
- SMARCA4 (SWI/SNF related BAF chromatin remodeling complex subunit ATPase 4)
- TRIM39 (tripartite motif containing 39)
- ACTL6A (actin like 6A)
- RUVBL2 (RuvB like AAA ATPase 2)
- POLR1A (RNA polymerase I subunit A)
- DNAH5 (dynein axonemal heavy chain 5)
- API5 (apoptosis inhibitor 5)
- TOP2A (DNA topoisomerase II alpha)
- TUBA3E (tubulin alpha 3e)
- ATRX (ATRX chromatin remodeler)
- YWHAQ (tyrosine 3-monooxygenase/tryptophan 5-monooxygenase activation protein theta)
- CPLANE2 (ciliogenesis and planar polarity effector complex subunit 2)
- NUCLEOLIN (nucleolin multifunctional protein)
- NOP2 (NOP2 nucleolar protein)
- MAD1L1 (mitotic arrest deficient 1 like 1)
- DCTN1 (dynactin subunit 1)
- JUP (junction plakoglobin)
- TUBB2A (tubulin beta 2A class IIa)
- DSP (desmoplakin)
- TUBB4B (tubulin beta 4B class IVb)
- PPAT (phosphoribosyl pyrophosphate amidotransferase)
- DCLRE1A (DNA cross-link repair 1A)
- EEF1A1 (eukaryotic translation elongation factor 1 alpha 1)
- NSD3 (nuclear receptor binding SET domain protein 3)
- DCD (dermcidin)
- REPIN1 (replication initiator 1)
- HSPA8 (heat shock protein family A (Hsp70) member 8)
- HDAC1 (histone deacetylase 1)
- BRD3 (bromodomain containing 3)
- HSP90AB1 (heat shock protein 90 alpha family class B member 1)
- EIF4A2 (eukaryotic translation initiation factor 4A2)
- KARS1 (lysyl-tRNA synthetase 1)
- TUBB (tubulin beta class I)
- HNRNPU (heterogeneous nuclear ribonucleoprotein U)
- NSD1 (nuclear receptor binding SET domain protein 1)
- RBM23 (RNA binding motif protein 23)
- DDX17 (DEAD-box helicase 17)
- HSPA2 (heat shock protein family A (Hsp70) member 2)
- RABGAP1L (RAB GTPase activating protein 1 like)
- MED1 (mediator complex subunit 1)
- XRCC6 (X-ray repair cross complementing 6)
- SOSTDC1 (sclerostin domain containing 1)
- MLLT1 (MLLT1 super elongation complex subunit)
- DDX39A (DExD-box helicase 39A)
- WDHD1 (WD repeat and HMG-box DNA binding protein 1)
- HNRNPK (heterogeneous nuclear ribonucleoprotein K)
- LMNA (lamin A/C)
- HSPA5 (heat shock protein family A (Hsp70) member 5)
- ZMYM2 (zinc finger MYM-type containing 2)
- ALMS1 (ALMS1 centrosome and basal body associated protein)
